SRSF7 HepG2
Homo sapiens, ENCODE eCLIP, as collected in the RBP Gene Set Collection v1.0

Content: genes whose RNA carries reproducible eCLIP peaks of the protein in the named cell line

Bound RNAs (221):
FOXP4, DYRK1A, UICLM, ZNF12, AKAP8L, ANKRD11, PTPRN2, ASGR1, HDAC4, CABIN1, FTCD, SRSF7, STAT6, CPLX2, AXIN2, C3, TVP23C-CDRT4, ENPP1, CCNL1, SH3D19, NR1H4, PEG3, SHANK3, CRTC1, CDR2,
NKD1, WDR27, ARID3A, PSME4, PPP2R2D, DVL1, SHANK2, ZIM2, NFATC3, SH3PXD2A, TIA1, COL18A1, LY6G5B, EPS15L1, EXOC3L4, QRICH2, USP34, XPO1, PLCG1, RORA, CPNE1, AGRN, PUS1, HNF4A, HLF,
TRAPPC12, SCARNA9, PRODH2, ATP6V1G2-DDX39B, CMIP, ARFGAP1, TBC1D4, CTDSPL, DUSP9, SRC, FBRSL1, MALAT1, TRRAP, FAR2P1, COL27A1, MLLT6, AOPEP, DSP, MAPK8IP3, HGD, FLNB, SLC23A2, CEP170B, IARS1, PTTG1IP,
ATG2A, ASPNAT, CAD, GREB1, WDR4, CFB, GTPBP6, CYP2W1, FNDC3B, RAB17, TIMM10B, APLP2, BCAR1, C2orf42, PGGHG, UTRN, ITPA, CDK8, BAZ2A, MGAT5, CYP4F3, GOSR2, AP1G2, MDM2, WDR6,
FUS, RRN3P3, PMM2, ASPSCR1, ITIH3, ACADVL, SLC9D1, ARHGEF10L, BPIFB2, MED16, FGL1, AGAP1, MAX, SCARNA2, DCAF8, ANKRD10, PTCHD4, WSB1, RTEL1, SPRED2, SDF4, BAG6, TRIM71, RILPL1, HNRNPU,
SRSF6, SNORC, TIAL1, GPC3, RNH1, DIDO1, IGF2R, ELOF1, SEMA4G, BHLHE40, UBC, ITIH2, DDX39B, MTSS2, ECHDC2, DUSP22, TGFBR2, PHF23, ATXN1, MC1R, TRAF7, TACC1, EHBP1, GRAMD1A, HSP90B1,
TRMU, SLC26A6, PRPF6, TNS3, CDRT4, HNRNPH1, KCNIP2, SLC17A9, NACC2, PLXNB1, GOLGA3, ASGR2, ORMDL1, SYNJ2, RAPGEFL1, CROCCP2, BAIAP2, LINC01348, AKR1C1, GGA2, ARGLU1, FGFR4, ZGPAT, ABCD4, NEAT1,
ACIN1, GAK, TMEM181, FMO5, SLC22A31, BRD9, KIZ, ATP11A, SRSF11, CEP295, WWTR1, SH3BP2, CAMK2N1, CRIM1, RTEL1-TNFRSF6B, PPARGC1A, PNISR, RPH3AL, SNX5, NECAB3, TEAD1, OGT, FKBP10, DHRS3, ERICH1,
DIP2C, PCMTD2, GCKR, KPNB1, TIMMDC1, EVA1A, ZHX2, LINC00511, C1RL, SEPTIN9, VAV2, BBC3, DDX17, MAGI1, SPPL2B, MORF4L2, SRSF5, FGFR3, ACOX1, SAT2, SLC43A1
